Gene list: parathyroid gland (part 1 of 2)
Species: Homo sapiens
Database: Harmonizome dataset HPA Tissue Protein Expression Profiles
Description: Any of usually four small endocrine glands that are adjacent to or embedded in the thyroid gland and produce parathyroid hormone. (BRENDA Tissue and Enzyme Source Ontology, BTO_0000997)
Set type: tissue
Association: protein-tissue associations by differential expression of protein across tissues
Measurement: protein expression by immunohistochemistry

High expression (1798):
MTX3, AVPR2, ADK, MICOS13, CMKLR2, SETBP1, COX14, CD109, CTC1, MICAL3, AKR1C4, PRR13, EIF2AK1, RESF1, PAQR6, NOTUM, INTS15, PHKA1, FMO5, ABLIM2, TMEM41B, ERG28, TMEM144, CHRNA10, MYO3B,
ERMARD, CXCL14, MT-CYB, DNAAF2, SCFD2, ERN2, MTARC2, CRYBG3, FBP2, CCDC70, PFN3, CHCHD7, NUDT21, ORC1, TCEAL1, CDRT4, GPX1, KLHDC1, FAM107B, RAD54B, NCKIPSD, WFS1, PHLDA2, CD244, CCDC86,
CTXN1, KIF9, KLF15, MRPL37, C9orf40, CISD2, HCCS, MIPOL1, MB21D2, LMLN, SCO1, GRIK1-AS2, GABRD, ACOT13, LOC101929849, ZDHHC15, CRAT, ATP5PB, ANP32E, RHOBTB3, SEC24B, NADK2, ENDOD1, FGF3, ZBTB24,
NTAQ1, LRRC55, IBA57, MINDY2, MPDZ, EOMES, DCDC2C, HAO2, ABRAXAS2, RBFOX1, ZNF516, ZBTB4, ATP5F1C, PPP6C, RALB, IGLL5, AURKC, SH2D4A, PTH, KIF13B, TPMT, HIGD1A, ACSL4, KAZALD1, RNF222,
CEACAM21, FAM199X, PPM1D, FRK, CFAP251, FGR, MRNIP, VMA21, LRP4, ARMCX2, TSSK3, DNAJC5, KASH5, NAXD, ELMO3, ELP4, QPCT, TAOK1, OR8U3, CTIF, DNPH1, GANAB, MTX2, CCK, ANXA7,
SBNO2, COA5, POMGNT1, MRM3, PPP2R2A, CMTM4, CDC26, PUS7, PAX9, PTN, PSMD14, PSMC1, C11orf68, MICU2, ALG12, TOMM70, NPPC, SPATA31D4, FRMD4A, PCDHB1, CASR, TRIM40, SLCO4A1, ZBED8, SSRP1,
MRPL34, CYP4Z1, LRP2, ITGA9, CCNY, SCPEP1, MERTK, METTL4, WDFY3, AWAT2, TSTD2, LRRC70, FNDC1, PDE7B, SLC10A1, SAMD7, ADGRG2, VWA5B2, FKBP1B, LOC101929368, BLTP2, ST7-OT4, ZNF181, NDST3, PPM1H,
COMMD1, IMMT, MKLN1, PTRH1, LRRC24, CHP1, STIM1, PTDSS1, SOD2, ZNF75A, ELMO1, DNAJC4, STARD6, CAMKK2, ADGRG5, FRZB, ARG2, CEP295, MAFB, SMIM29, SULT2A1, PVALB, FN3K, LAMC2, FAM241A,
DENND2D, MAGEA8, ENPEP, FMO2, MRPL51, TRAPPC1, EPHA2, SURF1, KIAA0319, CD300LD, SORBS1, MRPL11, KRTAP21-3, CD164, METTL22, DUSP23, CFAP52, ZNF234, SLC37A4, GABRA3, PTS, PPFIBP2, KIF1B, TLR5, SGSM1,
FLRT3, PRP4K, ATP6V1C1, RFLNB, SLC16A2, GABRA2, RAD9B, BCO2, PPM1M, FAHD2B, STAT4, DTWD1, DZANK1, OR8S1, FEZ2, MPC2, LIME1, THAP4, CFAP46, ZKSCAN7, THEMIS2, NOL3, NTMT1, OPA1, TAOK2,
RTN4R, TAF4B, PLK4, TAS2R1, PRRG3, IL24, REEP6, RSRC1, GTPBP2, TMEM204, NPSR1, TLCD1, ATRAID, HMGCLL1, SAC3D1, TMEM225, PGAP1, PDHB, OR13A1, LMOD3, PLAC9, COL5A3, WDSUB1, SPOCK2, FBXO11,
PMAIP1, BCLAF3, CD300A, TMEM214, AQP6, RPP38-DT, MARK2, RPP14, MPP2, CCDC88B, WDR47, BTAF1, SMIM20, SLC13A3, ETV4, KCNMB1, EFNA4, OSGIN2, GUK1, IL17RB, NAA35, MGAM, HPS4, KIAA1958, ZNF563,
NDUFAF7, MTX1, PLA1A, KDM4D, RXRG, FAM162A, C5orf46, RNMT, KBTBD13, CARD16, BMPER, CABLES2, NPS, HTR4, LTB4R2, AUH, ATP13A4, BRPF3, ARHGEF4, ANKRD37, UBA5, OSBPL5, KHDC1, USP13, SUOX,
PPP2R2D, PPP2R2C, AGAP2, PLXND1, AMBRA1, ATF6, MRPL9, FDX2, S1PR1, AGBL4, NPM2, PHLDB2, EDARADD, SLC4A5, GGA3, PGK1, RAB34, STYK1, ESYT3, P2RY13, C9orf163, SP110, CEBPA, ITGAV, CCDC27,
HTR5A-AS1, MT-ND4, LAMTOR3, FURIN, PRDM10, GCOM1, MYZAP, USP1, PLK5, ZNF823, FNDC3A, COMTD1, MT-CO3, SQOR, HES2, VSTM2L, SPRY3, ZP3, PPP1R3E, COIL, OR2M4, NDUFAF6, EXOC1, GPR137, LSM8,
ENTHD1, INTU, SNX20, SRPX, TSPAN1, ACSL1, ZFAND5, DPH6, SGMS2, TRIM64C, TRIM64B, COMMD3-BMI1, SLC3A2, ZNF547, ACSM4, TPI1, ATPAF2, PARS2, LMBR1, RNASEK, DKK4, SCLY, TEX2, CLN6, RALGDS,
TMEM164, SEPTIN5, DUSP13B, ZFHX2, PEBP1, RARS1, ELOVL1, LARGE2, ZP2, AFAP1L2, DTX3, KHNYN, SIGLEC1, LRRC15, CHST5, HLA-DQA2, ARRDC1-AS1, SLC67A2, THUMPD3, MNAT1, PAF1, GINS4, NPY5R, RPL3L, SNAPIN,
PHC1, IL12B, PIN4, PCSK1, FIBIN, CAV3, ARL16, MROH9, ARMC1, RANBP10, C11orf86, SLITRK5, FASN, ETFDH, ALDH4A1, ENPP1, LAPTM5, TIMM13, SEMA4B, SYNJ2, CMC1, GTF3C2, WNT11, ANXA11, ATP6V1E2,
OIP5, LYLDT1, CNOT1, RPS6KA6, SPRY2, ATP5F1D, PABIR2, SLC25A11, MAPKAPK2, DMRT2, NRG4, PALM3, TRIM47, SLC16A5, SOCS1, UPK3B, CHGA, SIMC1, CRCP, WDR20, CLASP1, FANCB, CCDC170, ABHD18, NEGR1,
ASB12, ACOT9, MTMR8, SLC15A5, GABARAPL1, SF3B6, SMAD3, RHBDF2, HACD2, RPS6KC1, ZMAT2, ZNF566, PRKACG, GTF2A1, AAK1, PACC1, CREB3L3, PCSK6, LOC101060817, ZBTB34, NR1D1, ZNF541, PLPP2, APRG1, YBEY,
PBRM1, PKN3, SYT10, CNTNAP2, MAPKAPK5, MRPL13, BNIP3, ANXA4, FAM227A, MTMR6, CP, PHGDH, SRBD1, PLAAT1, DEGS1, TPGS2, CCDC43, METTL18, MRPS18C, PBXIP1, PP12613, ZBTB21, LINC03040, RAB15, DDX59,
PGAP2, NRSN1, BTBD7, GPATCH4, TREML2, GPHN, COQ6, SLC31A2, ASB1, ACADSB, OCSTAMP, TXNRD3, TMPPE, ZNF784, CEACAM7, LRRC27, CRHR2, MPHOSPH10, LRRC31, ZCRB1, DACH2, USP6, BLOC1S1, NDUFS3, MOK,
SEC14L5, MEAK7, KAT5, TIAM2, NETO2, COX4I1, MYT1L, ST6GALNAC4, GLT1D1, SGK1, LXN, PARK7, TXNRD1, LRTM1, KIF20B, SYN3, TJP2, OTOP3, KLHL32, LARP6, HECTD1, LRCH1, ZNF695, MAP7D1, YEATS2,
LOC388210, ZNF404, RBBP9, SMPD1, MRPL36, WFDC9, ARL2, ATG12, ME3, CKMT2, DHTKD1, ATP7B, PRLH, GSTZ1, MRPS14, DEFB121, PCYOX1L, CHST2, GMPR2, DBF4, MGAT2, TMPRSS4, KPNA5, LOC101930059, MORN5,
ALDH9A1, SLC6A11, QTRT1, OAS3, LINC02875, DOCK7, MRPS30, KNSTRN, SORL1, RIIAD1, GINM1, ALB, ACADVL, PTCD3, ZNF383, DEFB116, MRPL21, OTULIN, TPBG, TNKS, PPP5C, TIMM50, EDAR, MIDEAS, IPO8,
EMC8, UBN2, SLAMF6, EXOG, GPR149, RPL23A, HADHB, FOXS1, TTC19, SLX1B, TBR1, RPIA, ALDH5A1, BDKRB1, PRSS55, FH, FASTKD4, PMFBP1, IL7R, KCTD6, BCL6B, IL6ST, WNK1, MIR1-1HG, SNX7,
DBI, DCAF8L1, TGIF1, GGCT, ZNF268, MRPL39, LENG8, FBXO48, PCDHB3, RAB9A, ZNF324B, PXN, KCNQ4, AMIGO2, KDM5A, GALK1, PRKAA1, INHBA, FBP1, PTGIS, ALDH7A1, GDAP1, ZNF350, HHAT, MINDY1,
ATPAF1, TMEM245, NRSN2, UBALD1, SPMIP5, TTLL13, LRCH3, CUL9, TSPAN2, CALHM2, EMILIN2, THRA, CHST10, CIAO3, IGFBP3, ZP4, PSEN1, CHAD, TMPRSS2, CHRNA7, TTC9B, DDB1, IKZF4, MRPL15, CNPPD1,
ALAS1, PIK3R4, AS3MT, STN1, STK35, RGS5, TNRC6A, MAF, MPV17L, C15orf40, SNX27, CLDN12, KLHL6, SMIM13, G6PC1, ACSM1, PSD2, NLRP2, PPP1R21, ST6GALNAC1, CNR2, ADGRL1, CTSW, UBE2H, HSD17B12,
ICOSLG, ZNF417, CEP290, TTC7A, UEVLD, FAHD2A, TMEM106C, ARHGEF33, KTI12, NDUFAF5, MAGEA10, LOC102724536, EI24, KMT2D, PKN1, DEFB133, PGK2, FGD2, FHDC1, MEA1, LMAN2L, RNASE3, CDC42SE1, MYO18B, CADM4,
PLAAT3, PLAAT2, JKAMP, SLC10A2, PGF, HPS5, RASGEF1A, TIMM9, NT5DC2, RETREG2, CMC4, GAA, PRDX3, ETNK2, TTBK2, CASP16P, TMC1, KLHL26, MSTO1, LRTM2, PHF20L1, PTPMT1, PBOV1, GAL, CIMIP4,
HMGCL, SMYD2, ABHD11, COQ3, GNAZ, PUM2, AIFM1, MRPL44, CBR4, GALNT13, DOCK8, MCCD1, TMEM120B, COA4, FIBCD1, ASB5, SPSB3, KBTBD12, MCOLN1, FAM184A, ADGRE3, TBC1D15, ATG13, IL12RB2, FMC1,
CROT, CNR1, LRRC3B, NME6, LDHAL6B, WFDC8, LYSMD2, NHSL2, RAI1, STAB2, GNB5, TECPR2, JAK2, C10orf71, CFB, S1PR4, RASAL1, HMGXB4, PTGES3L-AARSD1, PCCA, VPS35, IL40, TMEM156, CCDC7, CMKLR1,
FAHD1, ABCC3, CLK1, IFITM3, IFITM2, CENPE, GFM1, AK2, SLC22A16, RAP1GAP2, HBP1, DBN1, USP18, ABHD17B, MOB1A, MOB1B, EFCAB14, LAIR1, GRTP1, LHB, RCHY1, PKD1L1, METTL26, UBALD2, MDGA2,
SMCO4, COMMD2, ZFYVE9, DNAJC27, ZNF184, WDR88, TRMT13, SELENOP, PEX13, FOS, PSAPL1, CRACR2B, LRRC17, STX17, SMARCAL1, AGT, MTFMT, TREM2, FKBP7, CTPS2, GSG1, BMX, ZNF577, UHRF2, PXYLP1,
ZFPL1, SP6, RASGRP4, TAX1BP1, CFAP210, CRTC1, OGDHL, ITGB5, TMEM190, SPMIP8, ECHDC2, SHISA3, ABCB4, YWHAQ, ZNF90, ACP6, DYRK1B, NOL4, ERICH1, SLC25A23, GTPBP10, DECR1, ARSA, ARHGEF2, MRAP,
MYOG, BRD3, ACSM6, SLC9A8, CFAP141, MPND, ARMH4, TIMM10B, PIGP, OR6C6, ARFGAP2, NLRP10, C10orf90, ANKRD6, C1orf141, KCNJ16, INSYN1, HIGD2A, ICOS, MCIDAS, DHRS7B, MRPL22, SERHL2, RHEBL1, SLC36A1,
GRIK1, TGFA, TMEM168, BTD, ZIC1, ODAD1, TMEM44, CCDC171, ZNF71, KDELR1, ARHGAP30, ZNFX1, ANKRD24, TMEM130, FKBP9, HAUS2, GRK6, LEKR1, ZBTB37, PBX1, MARCHF4, TRAK1, PRICKLE3, DNAJC19, TIMMDC1,
RCOR2, NPEPPS, TMEM69, PHEX, NLK, MMUT, CASP8, BOLA1, BEX4, NDE1, M1AP, DPYSL4, EML2, ZYX, JSRP1, GPR148, LGI2, LRIF1, B9D1, SLC29A2, SYT11, ST3GAL3, SPNS1, CREBZF, GATD1,
PALMD, AREG, PRDM12, E2F1, NUDT12, TELO2, PDE9A, DDX51, ZNF346, MLST8, KCNIP3, LGI1, BUB3, RMND1, TSPEAR, VKORC1L1, PODNL1, POMP, PRAME, GPX8, IFT122, EFHC1, SRD5A3, CEP350, LSMEM1,
FCGR2B, BBS1, MASP1, BAMBI, GEMIN5, ARHGAP6, AMZ2, MIR4640, IBA57-DT, NAA80, MOCOS, DNAJB7, ARK2C, SHMT1, LRRC75B, PKHD1, DDHD1, CAPN2, LOC100509620, IFI44, MYO6, ARFRP1, ISYNA1, ZNF507, TMEM187,
ZNF420, TP53AIP1, NDUFAF2, DUSP22, KYAT3, TMEM126A, GJD2, MGAT3, SUGCT, CLCN5, SLC52A1, RGL2, MIEN1, UACA, TEKT4, NOP58, CHMP6, ST8SIA5, GAN, KRTAP8-1, BUD23, LARP1, GAB3, SNX19, CASP10,
LTA4H, RRP36, ZKSCAN8, LUM, KLHL42, FAM114A2, PTAR1, GLRX5, SPACDR, ARID1B, APAF1, MAPK1IP1L, CNTNAP1, CPN1, RNF150, ZGPAT, TM2D3, SRSF9, SLC35B4, ZFP30, FAM229A, COA6, MYO1H, MTRES1, FAM216A,
JPH3, TMCO6, CHCHD4, HPS6, MELTF, WRAP73, GRB10, NOA1, AGAP4, AGAP9, AGAP11, TADA1, MAGEB17, DEFB131A, DCHS1, HRNR, CACNA1B, CTSA, ATP7A, TMEM64, HCFC2, MIF, LOC101926966, THAP10, CACNB2,
SDHA, IL4R, IARS2, KCNJ13, CATSPERG, ALCAM, HINT2, ARPC1A, VASN, VAV1, APLNR, MRPL10, FOXQ1, HRH1, CCP110, FSTL1, CLRN2, SLCO4C1, PCCB, RABGGTA, CPT1C, SLC25A12, SMARCA5, MTMR14, CDH11,
CAPN5, CYRIB, SRM, BPNT2, AP4S1, SDHB, ALKBH4, CXCL12, ACAD9, TRANK1, SLC25A25, MXRA5, PSMD5, CHRM3, ZNF445, RGS19, PDE1B, DTNBP1, MAG, NANOS1, RPS2, GJB1, CDON, MCAT, INTS6,
NDUFAF3, MORN3, ANXA2R, C6orf15, DHODH, RIPK2, RASA3, NDUFV2, ZFP90, MEX3C, PIDD1, DOCK6, ABHD3, PRDX2, ZNF454, KLHDC3, FAM149B1, RASA2, DFFA, TMEM196, GREM2, PGAP3, CLVS1, KRTAP23-1, ATP11AUN,
SLIRP, SPATA2L, PRKAB1, IFFO2, PHF12, PSMD6, KDM1A, CDC50B, LDHAL6A, DSE, VAC14, MORN1, IDH3A, ADCK1, RTCA, RNF14, CTSV, SKOR2, ECSIT, SLC31A1, EPB41L3, LINC02693, BCAS4, WDR33, ARAP2,
SETD7, ANKRD22, DSCAML1, OSBP2, KCNH3, PRODH, PIK3CA, YPEL4, CST8, IL27, MIA2, POMZP3, FGF9, VWA2, C1QB, ZNF318, TMEM141, HMX2, MRPL54, LOC102723788, MED1, SLC10A7, MATCAP1, BTBD1, EPCAM,
PXMP4, GATD3, VDAC3, CALM1, DIS3L, USP54, BPHL, MSANTD2, HSPBP1, MRPS31, PSMB5, CRBN, ANKHD1-EIF4EBP3, ANKHD1, STARD5, MEGF8, FAS, ESRP2, ICA1L, YPEL1, YPEL3, YPEL2, RNF141, BICD2, PADI3,
HSPA12A, REV3L, MTHFD1, ARL10, FES, SDHAF4, NHLRC3, ATP1A1, EPHA1, LRGUK, GLT6D1, UBR7, BDH1, UBXN6, B3GLCT, TMEM41A, STK33, GIGYF1, RBM39, FAM221A, HOXC5, CAAP1, PCBP1, CDC27, C19orf25,
DAND5, TRMT10A, SRR, IL17RC, RASSF8, TMEM176B, ZNF526, ZFP14, OSTM1, IGF1R, AGA, ABHD14A, ADAMTS9, DRC7, CCDC126, MARK1, CSTF1, TRPV2, ABCG8, KLHL18, BABAM2, TOR1A, IDH3G, RNF111, EDEM1,
DENND10, ISG20L2, PHLDB1, SLC2A6, SLC8A3, MFNG, RUSC2, SLC9B2, COX11, SLK, CYP7B1, MEIG1, LINC01555, EIF3L, ALK, ABCB8, MAPK15, PTPRK, CLHC1, MAPRE3, COQ7, GREB1, GPC6, RNF20, PPA1,
THNSL2, ARHGEF17, MT-ND3, RNF149, WDR54, BMP3, GEMIN2, SERP2, SERP1, DHX36, FKBP3, LOC102723386, BBS5, ADAMTS4, CIMAP1D, DACT1, GLT8D2, MIR9-1HG, PLEKHD1, IL20, GPR162, GPR50, SLC39A8, NR3C2, AGK,
SLC39A3, ZSCAN22, TRPV1, SHPK, ZBED8L, ZBED11, PTGR2, REXO2, UQCC3, POM121L2, SON, C14orf119, SPSB1, CDKN2D, MRPL23, CDH6, ITSN2, MRPL50, OR10Q1, EXTL2, TENM1, TRO, EIF2B3, PECR, RELA,
CECR2, TSPYL5, RDH13, HGS, SERPINB6, SLC7A14, MRPL53, NRDE2, SETDB1, EIF5, SLFN11, SSR3, SPATA17, HDDC2, TSEN54, PRKAB2, COX6A1, FRAT2, MCHR1, HEXB, FBXO43, SLC30A9, ITIH4, ZNF232, OXCT1,
GIMAP8, SLC4A1AP, AGTR2, SLC35H1, FUNDC2, HSDL2-AS1, PALS2, GMPR, PMM1, CDK4, CYCS, SPIDR, ADAT1, BORCS8-MEF2B, PPP2R3C, SACK1F, TNFAIP3, GPR173, CHODL, MRPL20, ACADL, SLC66A1LP, NRROS, CLPSL2, KDSR,
PCNX2, PEBP4, MRPS24, GRIN2C, KIAA0753, ZNF513, TBCA, MYO1D, POC1B, SDHAF2, HCRTR1, AQP11, GADD45GIP1, LAMTOR2, CTSZ, SMC1A, THAP12, ZHX3, TSKU, KIF21B, PC, GRB7, PREB, RAB12, EBAG9,
AP3M2, TTC32, NEBL, WEE1, PPWD1, MTRF1, ANKS6, DUSP10, APOL5, SMIM21, CPLX4, TPCN1, SRRM3, IL17RD, UBA3, ZNF322, FUT6, FUT5, FUT3, NDUFA13, ACRBP, REXO4, TIGD3, SCN4A, IFT20,
RAB11FIP3, MTNAP1, TREM1, MRPS28, CELF3, H1-7, NLN, PAXX, PNISR, SZRD1, NEXN, KIF24, ACSS3, EFNB1, KRT38, B3GNT9, SYMPK, ZNF296, GLS2, NDUFA5, TIMM44, DSCC1, ZNF394, MSRB1, PCNT,
SIN3B, MRAS, LONP1, TMX4, DNA2, LRRN3, BTN2A2, PTGR1, KATNB1, HCRT, ZNF70, LHX6, DCLK3, DCAF4L2, LGMN, SYT17, TRIM4, DYNC2H1, ZDHHC14, POLR3A, COPA, MYNN, ZNHIT1, RPS6KA3, CHCHD2,
CREB3L2, SPDYC, SV2B, C4orf36, UBASH3B, SLN, DIPK2A, C18orf32, MARVELD2, PDCD1LG2, KNCN, CFAP90, BAX, SERPINF2, UQCRQ, NARS2, HSD17B8, ACTMAP, EMSY, AKT2, TANC2, NEO1, SPATA21, FOXRED2, CRYBG1,
COPB2, AFF3, CCDC117, TSC22D2, TAGAP, ZNF717, ANAPC16, SYPL1, KEL, RTP2, PIPOX, PLEKHF2, CD101, MXRA7, AGO2, CAMSAP3, CLEC18A, CLEC18C, KCNF1, NAV2, NAP1L2, ATRX, POU6F1, CBLL1, AKAP7,
USP9X, RSPH14, RRM2B, COX5A, CLIP1, NUDCD3, TRADD, TMEM176A, COL25A1, SLCO5A1, EGR4, MPPE1, TRUB1, OBSCN, SLC26A2, USP21, DCUN1D3, NDUFS4, CES5A, NAGLU, KCNA6, KIF18B, SEZ6L2, FXR2, PPIE,
PHF3, MYG1, LRRC39, MDM4, PRPF3, MARS1, CHCHD10, CCDC160, ALDH6A1, CHKA, FXYD7, VAPB, TM4SF5, PRR7, RLIM, ADD2, KMT5B, OAZ2, IPO5, NSUN5, AP1G2, UNC50, BAG3, DCAF11, DDX46,
TMEM138, VDAC2, CPQ, ZNF615, ZNF570, RBMS2, FBXO33, CD59, TOM1, KPNA7, ALKBH1, KANSL2, DRD1, CYB561, NCK1, ZC3HC1, EFNA3, TPP1, ATXN7L1, C1orf185, GPR3, SLC6A8, FCHSD1, ACAT1, FAM78B,
GTPBP4, C5AR1, HDDC3, DMAC2L, KIAA1191, ZBTB20, TMEM266, CRH, TRIP4, ANO10, AKR1C3, RHOH, KHDRBS3, CWF19L2, HK2, COX7B, PTCD2, C20orf96, GRIK2, DEDD2, NAV1, ILDR1, FIS1, GJD3, SLC25A20,
CRYM, CYP2R1, C7orf25, LIPT2, ID4, CHCHD6, MTCH2, SARDH, SCCPDH, DSC1, FIBP, NR2F1, TDRD9, S100Z, UNC93A, CCDC134, SHISA6, FSTL5, RANBP2, TSPAN33, CBR3, TTLL3, PEX14, FRRS1, ATP5PD,
PEAK1, RELCH, OR2D3, UTRN, ZNF224, ZNF461, CNOT9, NADK, FFAR4, TRIM52, C1orf94, PA2G4, INIP, PHF13, KLHDC8A, THNSL1, TRPM2, CAPNS1, PIK3IP1, C2CD3, LTV1, ASCL3, CIBAR1, TTPAL, URAD,
VSIG8, SERGEF, PCYT1A, PLEKHM2, ATP6AP1, DNAAF1, SERTAD2, IRX6, LRRC28, NUTM1, NELL2, SGSM3, PPM1K, DGCR8, PSMD2, ANKUB1, PLEKHM1, PINK1, CTSF, CEP89, ASTL, C17orf75, BAG1, SLC10A4, FOXD3,
FAT1, CENPB, GALNT1, CDH26, NFE2L2, ZRANB3, RPS14, HIBADH, ZNF567, TPD52L3, TOMM40L, TRPM7, MCU, MED18, ERI3, ZNF569, AIF1L, PFN2, OGFOD3, UBQLN1, ITGB1, CST9, SHISA4, UTS2B, EFCAB3,
RIC8B, ENPP4, CLDN7, ZNF449, DYM, LRP5L, TP53BP2, UBD, LINC01620, TMEM229B, MSMO1, PARP16, SIRT3, STRADA, NDUFAF1, PARP11, XKRX, SPON2, PLD2, ZC3H7A, ADARB2, MMACHC, PLPPR5
